# Shigellosis

Organism: Homo sapiens
Source: Enrichr library Rare Diseases AutoRIF Gene Lists
Set type: genes associated with a disease
Resource: https://amp.pharm.mssm.edu/geneshot/

Genes (124):
ABO, AGA, APC, ARF1, ARHGDIA, ARHGEF1, ARPIN, ATG5, BAD, BID, BOLL, BTK, C2, C3, CA2, CAD, CASP1, CASP3, CCL20, CD14, CD38, CD4, CD40, CD44, CD68,
CD69, CD80, CDC42, CDKN1A, CHAD, CIC, CIT, COIL, CRK, CRP, CTTN, DCC, DHFR, DIABLO, EGFR, EMB, EPCAM, FAS, GAL, GALE, GBP1, GBP2, GPT, HBD, HEXA,
HLA-B, HP, ICAM1, IDS, IL10, IL17C, IL18, IRAK2, IST1, KIT, KY, LTB, LUM, MAL, MAPK1, MARCO, MARS1, MBP, MIA, MIF, MIP, MPO, MUC2, MUC5AC, MYD88,
NOD1, NOS2, NPS, NTS, OMP, PAM, PIP, POLE, POMC, PTGS2, PTK2, PTS, PYCARD, PYY, RAC1, RAN, REL, RELA, REN, RHO, RHOA, SAT1, SAT2, SP1, SPEG,
SQSTM1, SRC, SRI, STAR, STS, STX1A, STX2, TANK, TAT, TG, TLE5, TLR2, TLR4, TNF, TOP2A, TOX, TP53, TRAF6, TUB, TYR, VASP, VCL, VIP, WASL
